Organism: Homo sapiens
Source: Enrichr library huMAP
Set type: proteins that physically interact with the named protein or belong to its complex
Resource: http://proteincomplexes.org/

Genes (14):
- AP2M1 (adaptor related protein complex 2 subunit mu 1)
- BASP1 (brain abundant membrane attached signal protein 1)
- BMP2K (BMP2 inducible kinase)
- COBL (cordon-bleu WH2 repeat protein)
- EPS15 (epidermal growth factor receptor pathway substrate 15)
- FCHO2 (FCH and mu domain containing endocytic adaptor 2)
- MYO1E (myosin IE)
- MYO5A (myosin VA)
- MYO6 (myosin VI)
- PIK3C2A (phosphatidylinositol-4-phosphate 3-kinase catalytic subunit type 2 alpha)
- SLC25A41 (solute carrier family 25 member 41)
- SORBS2 (sorbin and SH3 domain containing 2)
- SPECC1 (sperm antigen with calponin homology and coiled-coil domains 1)
- STON2 (stonin 2)

Gene set: DAB2
